GO term: respiratory gaseous exchange by respiratory system
Species: Macaca mulatta
Database: Gene Ontology annotations
Description: The process of gaseous exchange between an organism and its environment. In plants, microorganisms, and many small animals, air or water makes direct contact with the organism's cells or tissue fluids, and the processes of diffusion supply the organism with dioxygen (O2) and remove carbon dioxide (CO2). In larger animals the efficiency of gaseous exchange is improved by specialized respiratory organs, such as lungs and gills, which are ventilated by breathing mechanisms.
Identifier: GO:0007585
Parent terms: is a multicellular organismal process
Child terms with annotated genes: respiratory system process (5)
Aspect: biological process
Evidence codes: IEA electronic annotation

Genes annotated directly (1):
- SFTPC (surfactant protein C): involved in, IEA

Further genes annotated to more specific terms (5):
BLOC1S6, ECEL1, YWHAZ, ODAD4, GAA
